# ACTN4

Organism: Homo sapiens
Source: miEAA, miRTarBase mature

microRNAs (85):
hsa-let-7b-5p, hsa-let-7c-5p, hsa-miR-1-3p, hsa-miR-1180-5p, hsa-miR-1226-3p, hsa-miR-1295b-5p, hsa-miR-142-5p, hsa-miR-146a-3p, hsa-miR-1538, hsa-miR-16-5p, hsa-miR-182-5p, hsa-miR-185-5p, hsa-miR-1912-3p, hsa-miR-193a-3p, hsa-miR-193b-3p, hsa-miR-2115-5p, hsa-miR-23a-3p, hsa-miR-23b-3p, hsa-miR-26a-5p, hsa-miR-296-3p, hsa-miR-301a-5p, hsa-miR-301b-5p, hsa-miR-3121-3p, hsa-miR-3123, hsa-miR-3191-5p,
hsa-miR-320a-3p, hsa-miR-324-3p, hsa-miR-324-5p, hsa-miR-339-5p, hsa-miR-3622a-3p, hsa-miR-3622b-3p, hsa-miR-374a-5p, hsa-miR-378a-5p, hsa-miR-3919, hsa-miR-3921, hsa-miR-4528, hsa-miR-4653-5p, hsa-miR-4733-3p, hsa-miR-4745-3p, hsa-miR-4750-3p, hsa-miR-4766-5p, hsa-miR-548a-5p, hsa-miR-548ab, hsa-miR-548ad-5p, hsa-miR-548ae-5p, hsa-miR-548ak, hsa-miR-548am-5p, hsa-miR-548ap-5p, hsa-miR-548aq-5p, hsa-miR-548ar-5p,
hsa-miR-548as-5p, hsa-miR-548au-5p, hsa-miR-548av-5p, hsa-miR-548ay-5p, hsa-miR-548b-5p, hsa-miR-548bb-5p, hsa-miR-548c-5p, hsa-miR-548d-5p, hsa-miR-548h-5p, hsa-miR-548i, hsa-miR-548j-5p, hsa-miR-548k, hsa-miR-548l, hsa-miR-548o-5p, hsa-miR-548w, hsa-miR-548y, hsa-miR-5571-5p, hsa-miR-559, hsa-miR-5590-3p, hsa-miR-605-5p, hsa-miR-615-3p, hsa-miR-645, hsa-miR-6511a-3p, hsa-miR-6511b-3p, hsa-miR-652-3p,
hsa-miR-654-3p, hsa-miR-6740-3p, hsa-miR-7112-5p, hsa-miR-7114-3p, hsa-miR-744-5p, hsa-miR-769-5p, hsa-miR-8054, hsa-miR-92b-3p, hsa-miR-935, hsa-miR-96-5p
